cellular response to carbohydrate stimulus
Homo sapiens, miEAA, miRPathDB GO Biological process mature

microRNAs (5):
- hsa-miR-1-3p
- hsa-miR-145-5p
- hsa-miR-22-3p
- hsa-miR-33a-5p
- hsa-miR-625-3p
